Organism: Homo sapiens
Source: Harmonizome dataset HMDB Metabolites of Enzymes
Set type: metabolite
Association: protein-metabolite associations by manual literature curation
Measurement: association by literature curation

Genes (34):
- APOA1 (apolipoprotein A1)
- APOA4 (apolipoprotein A4)
- APOA5 (apolipoprotein A5)
- APOB (apolipoprotein B)
- APOC3 (apolipoprotein C3)
- APOE (apolipoprotein E)
- CD36 (CD36 molecule (CD36 blood group))
- CEL (carboxyl ester lipase)
- CES1 (carboxylesterase 1)
- CETP (cholesteryl ester transfer protein)
- CPT1A (carnitine palmitoyltransferase 1A)
- CPT1B (carnitine palmitoyltransferase 1B)
- CPT2 (carnitine palmitoyltransferase 2)
- DGAT1 (diacylglycerol O-acyltransferase 1)
- DGAT2 (diacylglycerol O-acyltransferase 2)
- LIPA (lipase A, lysosomal acid type)
- LIPC (lipase C, hepatic type)
- LIPE (lipase E, hormone sensitive type)
- LIPF (lipase F, gastric type)
- LIPG (lipase G, endothelial type)
- LPL (lipoprotein lipase)
- MGLL (monoglyceride lipase)
- MOGAT1 (monoacylglycerol O-acyltransferase 1)
- MOGAT2 (monoacylglycerol O-acyltransferase 2)
- MOGAT3 (monoacylglycerol O-acyltransferase 3)
- MTTP (microsomal triglyceride transfer protein)
- P4HB (prolyl 4-hydroxylase subunit beta)
- PLB1 (phospholipase B1)
- PNLIP (pancreatic lipase)
- PNLIPRP1 (pancreatic lipase related protein 1)
- PNLIPRP2 (pancreatic lipase related protein 2 (gene/pseudogene))
- PNPLA3 (patatin like domain 3, 1-acylglycerol-3-phosphate O-acyltransferase)
- PNPLA4 (patatin like domain 4, phospholipase and triacylglycerol lipase)
- SLC27A1 (solute carrier family 27 member 1)

Gene list: TG(20:2n6/22:2(13Z,16Z)/22:2(13Z,16Z))
Link: http://www.hmdb.ca/metabolites/HMDB53527
